Organism: Homo sapiens
Source: DSigDB
Evidence: PubChem bioassay activity

Targets (1):
- ABCB1 (ATP binding cassette subfamily B member 1)

Compound: hecogenin
